Gene list: Vacuolar lumen
Species: Homo sapiens
Database: Enrichr library Jensen COMPARTMENTS
Set type: proteins located in a subcellular compartment
Resource: http://compartments.jensenlab.org/

Genes (113):
ACAN, ACP2, AGRN, AP4B1, AP4E1, AP4M1, AP4S1, APOB, APP, ARSA, ARSB, ASAH1, ATP13A2, B2M, BCAN, BGN, CBLIF, CD1E, CD63, CD74, CSPG4, CSPG5, CTSA, CTSB, CTSD,
CTSF, CTSH, CTSK, CTSL, CTSS, CTSV, CUBN, DAPK2, DCN, DEFA1, DEFA1B, DEFA3, EGFR, FASLG, FMOD, FUCA1, GAA, GALC, GALNS, GBA1, GC, GLA, GLB1, GM2A, GNS,
GPC1, GPC2, GPC3, GPC4, GPC5, GPC6, GUSB, GYG1, GYG2, HEXA, HEXB, HPSE, HSP90AA1, HSPA8, HSPG2, HYAL1, IDS, IDUA, IFI30, INS, JAK2, KERA, LAMP2, LGMN, LNPEP,
LUM, MAN2B1, MAN2B2, MANBA, NAAA, NAGLU, NAPSA, NCAN, NEU1, NEU4, OGN, OMD, PDGFRB, PGA3, PGA4, PGA5, PLBD2, PPT1, PPT2, PRELP, PRF1, PRLR, PRSS57, PSAP, RNASET2,
SCARB2, SDC1, SDC2, SDC3, SDC4, SFTPB, SFTPC, SMPD1, SPACA7, TCN2, TPP1, TXNDC5, VCAN
